Organism: Homo sapiens
Source: miEAA, GO Annotations indirect mature

microRNAs (1080):
hsa-miR-1228-5p, hsa-miR-31-5p, hsa-miR-6077, hsa-miR-297, hsa-miR-4324, hsa-miR-3183, hsa-miR-101-5p, hsa-miR-518c-5p, hsa-miR-6779-3p, hsa-miR-3692-3p, hsa-miR-4325, hsa-miR-135b-3p, hsa-miR-376c-3p, hsa-miR-3658, hsa-let-7a-5p, hsa-miR-545-3p, hsa-miR-519b-5p, hsa-miR-1250-3p, hsa-miR-519e-5p, hsa-miR-3916, hsa-miR-656-3p, hsa-miR-5692b, hsa-miR-378h, hsa-miR-6799-3p, hsa-miR-548aj-3p,
hsa-miR-1178-5p, hsa-miR-4662b, hsa-miR-15a-5p, hsa-miR-16-1-3p, hsa-miR-4698, hsa-miR-1275, hsa-miR-25-5p, hsa-miR-378b, hsa-miR-6844, hsa-miR-1258, hsa-miR-194-5p, hsa-miR-6726-5p, hsa-miR-6775-3p, hsa-miR-301a-5p, hsa-miR-148a-5p, hsa-miR-4524a-3p, hsa-miR-6871-5p, hsa-miR-6734-3p, hsa-miR-125a-3p, hsa-miR-218-5p, hsa-miR-6893-5p, hsa-miR-660-3p, hsa-miR-193a-3p, hsa-miR-2116-3p, hsa-miR-3666,
hsa-miR-3614-5p, hsa-miR-548ay-3p, hsa-miR-892a, hsa-miR-3609, hsa-miR-526b-3p, hsa-miR-8070, hsa-miR-940, hsa-let-7b-5p, hsa-miR-635, hsa-miR-548c-3p, hsa-miR-6747-5p, hsa-miR-4656, hsa-miR-8063, hsa-miR-93-5p, hsa-miR-7108-5p, hsa-miR-4426, hsa-miR-6819-5p, hsa-miR-769-3p, hsa-miR-4649-5p, hsa-miR-7158-5p, hsa-miR-4753-3p, hsa-miR-671-5p, hsa-miR-320b, hsa-miR-6508-3p, hsa-miR-7847-3p,
hsa-miR-3175, hsa-miR-320e, hsa-miR-6785-5p, hsa-miR-15b-5p, hsa-miR-3202, hsa-miR-488-3p, hsa-miR-1976, hsa-miR-6799-5p, hsa-miR-4476, hsa-miR-5011-5p, hsa-miR-6885-3p, hsa-miR-5688, hsa-miR-4500, hsa-miR-1238-3p, hsa-miR-515-3p, hsa-miR-2276-5p, hsa-miR-223-5p, hsa-miR-6833-3p, hsa-miR-6739-3p, hsa-miR-4450, hsa-miR-6806-3p, hsa-miR-548aq-3p, hsa-miR-345-3p, hsa-miR-6868-3p, hsa-miR-5590-3p,
hsa-miR-6511b-5p, hsa-miR-573, hsa-miR-580-5p, hsa-miR-519e-3p, hsa-miR-4690-3p, hsa-miR-548ae-3p, hsa-miR-365a-5p, hsa-miR-301a-3p, hsa-miR-3191-5p, hsa-miR-4505, hsa-miR-920, hsa-miR-107, hsa-miR-6744-3p, hsa-miR-6721-5p, hsa-miR-3685, hsa-miR-455-3p, hsa-miR-365a-3p, hsa-miR-496, hsa-miR-6884-5p, hsa-miR-3913-5p, hsa-miR-3124-3p, hsa-miR-6516-5p, hsa-miR-181b-3p, hsa-miR-1277-5p, hsa-miR-4425,
hsa-miR-378e, hsa-miR-4740-3p, hsa-miR-7110-5p, hsa-miR-6779-5p, hsa-miR-3622b-5p, hsa-miR-6824-3p, hsa-miR-619-5p, hsa-miR-6073, hsa-miR-4796-5p, hsa-miR-3170, hsa-miR-602, hsa-miR-125a-5p, hsa-miR-3929, hsa-miR-1470, hsa-miR-339-5p, hsa-miR-6720-5p, hsa-miR-1297, hsa-miR-130b-5p, hsa-let-7g-3p, hsa-miR-3677-3p, hsa-miR-593-5p, hsa-miR-3675-3p, hsa-miR-4652-5p, hsa-miR-4478, hsa-miR-4482-5p,
hsa-miR-425-5p, hsa-let-7c-3p, hsa-miR-4742-3p, hsa-miR-6891-3p, hsa-miR-6838-5p, hsa-miR-29c-3p, hsa-miR-765, hsa-miR-6508-5p, hsa-miR-1277-3p, hsa-miR-3924, hsa-miR-6874-3p, hsa-miR-544b, hsa-miR-31-3p, hsa-miR-759, hsa-miR-6130, hsa-miR-4288, hsa-miR-618, hsa-miR-4477a, hsa-miR-4515, hsa-miR-518d-5p, hsa-miR-509-5p, hsa-miR-142-5p, hsa-miR-5585-5p, hsa-miR-377-3p, hsa-miR-6722-3p,
hsa-miR-1468-3p, hsa-miR-1260a, hsa-miR-6748-5p, hsa-miR-4533, hsa-miR-518f-5p, hsa-miR-196a-5p, hsa-miR-5695, hsa-miR-3173-5p, hsa-miR-4804-3p, hsa-miR-302a-3p, hsa-miR-4684-5p, hsa-miR-3652, hsa-miR-4436b-5p, hsa-miR-6515-5p, hsa-miR-29a-3p, hsa-miR-4275, hsa-miR-3160-3p, hsa-miR-6747-3p, hsa-miR-1321, hsa-miR-937-5p, hsa-miR-4257, hsa-miR-16-2-3p, hsa-miR-411-3p, hsa-miR-7846-3p, hsa-miR-6769b-3p,
hsa-miR-371b-5p, hsa-miR-6878-5p, hsa-miR-4763-3p, hsa-miR-4662a-3p, hsa-miR-6507-3p, hsa-miR-3934-5p, hsa-miR-20b-5p, hsa-miR-371a-5p, hsa-miR-372-5p, hsa-miR-616-5p, hsa-miR-4694-5p, hsa-miR-485-3p, hsa-miR-4685-3p, hsa-miR-27b-3p, hsa-miR-6503-5p, hsa-miR-3925-3p, hsa-miR-658, hsa-miR-518a-5p, hsa-miR-3689a-3p, hsa-miR-548at-3p, hsa-miR-513c-5p, hsa-miR-3117-5p, hsa-miR-574-5p, hsa-miR-595, hsa-miR-4775,
hsa-miR-195-5p, hsa-miR-6835-3p, hsa-miR-626, hsa-miR-4722-3p, hsa-miR-6806-5p, hsa-miR-338-5p, hsa-miR-5683, hsa-miR-4678, hsa-miR-149-5p, hsa-miR-3201, hsa-miR-6812-5p, hsa-miR-6752-5p, hsa-miR-6503-3p, hsa-miR-4293, hsa-miR-3672, hsa-miR-3130-5p, hsa-miR-4464, hsa-miR-3616-5p, hsa-miR-382-3p, hsa-miR-5682, hsa-miR-431-3p, hsa-miR-944, hsa-miR-486-5p, hsa-miR-4741, hsa-miR-6513-5p,
hsa-miR-320a-3p, hsa-miR-6737-5p, hsa-miR-548ac, hsa-miR-4785, hsa-miR-6732-5p, hsa-miR-548j-3p, hsa-miR-29b-3p, hsa-miR-548e-5p, hsa-miR-1973, hsa-miR-6854-5p, hsa-miR-6090, hsa-miR-146a-3p, hsa-miR-648, hsa-miR-4727-5p, hsa-miR-4777-5p, hsa-miR-193b-3p, hsa-miR-5194, hsa-miR-6807-5p, hsa-miR-6504-3p, hsa-miR-127-5p, hsa-miR-4640-5p, hsa-miR-125b-5p, hsa-miR-544a, hsa-miR-937-3p, hsa-miR-6782-5p,
hsa-miR-6828-5p, hsa-miR-6877-5p, hsa-miR-4638-5p, hsa-miR-548h-3p, hsa-miR-513a-3p, hsa-miR-4802-3p, hsa-miR-4756-5p, hsa-miR-140-5p, hsa-miR-7154-3p, hsa-miR-524-5p, hsa-miR-519c-3p, hsa-miR-4723-5p, hsa-miR-330-5p, hsa-miR-8055, hsa-miR-7978, hsa-miR-3148, hsa-miR-3180-5p, hsa-miR-1247-3p, hsa-miR-6509-3p, hsa-miR-1587, hsa-miR-190a-5p, hsa-miR-192-3p, hsa-miR-26a-5p, hsa-miR-3199, hsa-miR-17-5p,
hsa-miR-558, hsa-miR-504-3p, hsa-miR-4720-3p, hsa-miR-23b-3p, hsa-miR-548g-5p, hsa-miR-7-2-3p, hsa-miR-3620-5p, hsa-miR-3140-5p, hsa-miR-628-3p, hsa-miR-6825-5p, hsa-miR-3928-5p, hsa-miR-384, hsa-miR-2467-3p, hsa-miR-188-5p, hsa-miR-1291, hsa-miR-6731-5p, hsa-miR-3612, hsa-miR-485-5p, hsa-miR-7856-5p, hsa-miR-525-5p, hsa-miR-95-5p, hsa-miR-519d-5p, hsa-miR-589-3p, hsa-miR-4687-5p, hsa-let-7i-5p,
hsa-miR-6842-5p, hsa-miR-519d-3p, hsa-miR-4786-5p, hsa-miR-885-3p, hsa-miR-4670-5p, hsa-miR-150-5p, hsa-miR-4662a-5p, hsa-miR-3667-3p, hsa-miR-767-5p, hsa-miR-4803, hsa-miR-520b-3p, hsa-miR-3157-5p, hsa-miR-4694-3p, hsa-miR-7162-5p, hsa-miR-5700, hsa-miR-6817-3p, hsa-miR-4469, hsa-miR-186-3p, hsa-miR-451a, hsa-miR-6072, hsa-miR-6791-3p, hsa-miR-324-5p, hsa-miR-608, hsa-miR-200c-3p, hsa-miR-200b-5p,
hsa-miR-4635, hsa-miR-1251-3p, hsa-miR-4769-3p, hsa-miR-1227-3p, hsa-miR-6512-5p, hsa-miR-449b-3p, hsa-miR-6787-5p, hsa-miR-4689, hsa-miR-4782-5p, hsa-miR-4712-3p, hsa-miR-302d-3p, hsa-miR-500a-3p, hsa-miR-365b-5p, hsa-miR-6886-3p, hsa-miR-4634, hsa-miR-8485, hsa-miR-5587-3p, hsa-miR-3688-5p, hsa-miR-224-3p, hsa-miR-212-3p, hsa-miR-4639-5p, hsa-miR-6781-5p, hsa-miR-9-5p, hsa-miR-18a-5p, hsa-miR-5696,
hsa-miR-6774-5p, hsa-miR-142-3p, hsa-miR-6857-5p, hsa-miR-6763-3p, hsa-miR-4498, hsa-miR-7-1-3p, hsa-miR-6858-5p, hsa-miR-181a-5p, hsa-miR-495-3p, hsa-miR-7113-3p, hsa-miR-6876-5p, hsa-miR-588, hsa-miR-129-2-3p, hsa-miR-149-3p, hsa-miR-4261, hsa-miR-6890-5p, hsa-miR-520g-3p, hsa-miR-3140-3p, hsa-miR-4713-3p, hsa-miR-548ao-5p, hsa-miR-378d, hsa-miR-367-3p, hsa-miR-548s, hsa-miR-887-5p, hsa-miR-3134,
hsa-miR-1-3p, hsa-miR-4487, hsa-miR-5685, hsa-miR-6086, hsa-miR-4749-5p, hsa-miR-370-3p, hsa-miR-4269, hsa-miR-3689c, hsa-miR-342-3p, hsa-miR-335-5p, hsa-miR-215-3p, hsa-miR-663b, hsa-miR-100-5p, hsa-miR-199a-3p, hsa-miR-30d-3p, hsa-miR-3125, hsa-miR-6499-3p, hsa-miR-342-5p, hsa-miR-4723-3p, hsa-miR-6128, hsa-miR-4527, hsa-miR-328-5p, hsa-miR-4433b-5p, hsa-let-7e-5p, hsa-miR-7110-3p,
hsa-miR-5706, hsa-miR-298, hsa-miR-8057, hsa-miR-1307-3p, hsa-miR-4672, hsa-miR-876-3p, hsa-miR-6131, hsa-miR-6770-5p, hsa-miR-5692a, hsa-miR-138-5p, hsa-miR-6890-3p, hsa-miR-181c-5p, hsa-miR-4647, hsa-miR-4680-3p, hsa-miR-562, hsa-miR-7155-3p, hsa-miR-583, hsa-miR-208b-5p, hsa-miR-653-5p, hsa-miR-27a-5p, hsa-miR-3909, hsa-miR-4651, hsa-miR-122-5p, hsa-miR-4440, hsa-miR-4688,
hsa-miR-4667-3p, hsa-miR-6715b-5p, hsa-miR-514a-3p, hsa-miR-1224-5p, hsa-miR-4537, hsa-miR-203a-3p, hsa-miR-5010-5p, hsa-miR-10a-5p, hsa-miR-4721, hsa-let-7d-5p, hsa-miR-126-5p, hsa-let-7a-2-3p, hsa-miR-520a-3p, hsa-miR-8059, hsa-miR-605-3p, hsa-miR-5001-5p, hsa-miR-642a-5p, hsa-miR-4693-5p, hsa-miR-6808-5p, hsa-miR-195-3p, hsa-miR-6810-3p, hsa-let-7f-5p, hsa-miR-7976, hsa-miR-6743-5p, hsa-miR-4713-5p,
hsa-miR-4686, hsa-miR-2117, hsa-miR-6817-5p, hsa-miR-103a-3p, hsa-miR-20a-5p, hsa-miR-7106-3p, hsa-miR-6867-5p, hsa-miR-548aw, hsa-miR-6814-5p, hsa-miR-708-5p, hsa-miR-323a-5p, hsa-miR-4692, hsa-miR-924, hsa-miR-126-3p, hsa-miR-500a-5p, hsa-miR-581, hsa-miR-224-5p, hsa-miR-4668-5p, hsa-miR-494-3p, hsa-miR-30c-2-3p, hsa-miR-6834-3p, hsa-miR-1249-5p, hsa-miR-4472, hsa-miR-329-3p, hsa-miR-1200,
hsa-miR-590-3p, hsa-miR-6838-3p, hsa-miR-5591-5p, hsa-miR-5579-3p, hsa-miR-596, hsa-miR-511-3p, hsa-miR-501-5p, hsa-miR-6858-3p, hsa-miR-219b-3p, hsa-miR-380-3p, hsa-miR-4646-3p, hsa-miR-206, hsa-miR-6892-3p, hsa-miR-6801-3p, hsa-miR-497-5p, hsa-miR-627-5p, hsa-miR-6829-5p, hsa-miR-4329, hsa-miR-486-3p, hsa-miR-4645-5p, hsa-miR-4435, hsa-miR-6843-3p, hsa-miR-922, hsa-miR-7150, hsa-miR-590-5p,
hsa-miR-99a-5p, hsa-miR-542-3p, hsa-miR-190a-3p, hsa-miR-4430, hsa-miR-422a, hsa-miR-654-3p, hsa-miR-6502-3p, hsa-miR-6752-3p, hsa-miR-34c-5p, hsa-miR-3156-3p, hsa-miR-153-5p, hsa-miR-4309, hsa-miR-5571-5p, hsa-miR-3674, hsa-miR-1229-3p, hsa-miR-4706, hsa-miR-6773-3p, hsa-miR-942-5p, hsa-miR-23a-5p, hsa-miR-6876-3p, hsa-miR-7111-5p, hsa-miR-19b-3p, hsa-miR-548b-3p, hsa-miR-4653-3p, hsa-miR-516a-3p,
hsa-miR-1908-5p, hsa-miR-4471, hsa-miR-6840-3p, hsa-miR-523-5p, hsa-miR-4318, hsa-miR-3136-3p, hsa-miR-326, hsa-miR-6716-5p, hsa-miR-362-3p, hsa-miR-4677-5p, hsa-miR-3660, hsa-miR-3155a, hsa-miR-1183, hsa-miR-25-3p, hsa-miR-3973, hsa-miR-638, hsa-miR-1281, hsa-miR-410-3p, hsa-miR-1233-5p, hsa-miR-181d-5p, hsa-miR-365b-3p, hsa-miR-130a-3p, hsa-miR-374b-5p, hsa-miR-526b-5p, hsa-miR-874-5p,
hsa-miR-4287, hsa-miR-3155b, hsa-miR-4781-3p, hsa-miR-17-3p, hsa-miR-4483, hsa-miR-1245b-3p, hsa-miR-3978, hsa-miR-8067, hsa-miR-4791, hsa-miR-4653-5p, hsa-miR-330-3p, hsa-miR-891b, hsa-miR-452-3p, hsa-miR-185-5p, hsa-miR-6079, hsa-miR-22-3p, hsa-miR-3141, hsa-miR-3689b-3p, hsa-miR-6878-3p, hsa-miR-4746-3p, hsa-miR-3915, hsa-miR-4795-5p, hsa-miR-548ax, hsa-miR-1910-3p, hsa-miR-532-3p,
hsa-miR-26b-5p, hsa-miR-6749-3p, hsa-miR-34b-3p, hsa-miR-8052, hsa-miR-18a-3p, hsa-miR-6830-5p, hsa-miR-329-5p, hsa-miR-4525, hsa-miR-4784, hsa-miR-548ah-3p, hsa-miR-6507-5p, hsa-miR-378i, hsa-miR-4701-5p, hsa-miR-6864-5p, hsa-miR-5092, hsa-miR-4655-3p, hsa-miR-302b-3p, hsa-miR-5692c, hsa-miR-4799-5p, hsa-miR-3121-5p, hsa-miR-650, hsa-miR-6129, hsa-miR-96-3p, hsa-miR-1299, hsa-miR-4452,
hsa-miR-432-3p, hsa-miR-215-5p, hsa-miR-423-5p, hsa-miR-519b-3p, hsa-miR-3135b, hsa-miR-193a-5p, hsa-miR-96-5p, hsa-miR-3122, hsa-miR-4524b-5p, hsa-miR-6075, hsa-miR-105-5p, hsa-miR-450b-3p, hsa-miR-3942-3p, hsa-miR-491-3p, hsa-miR-610, hsa-miR-4675, hsa-miR-6880-5p, hsa-miR-4781-5p, hsa-miR-335-3p, hsa-miR-5000-5p, hsa-miR-7703, hsa-miR-4434, hsa-miR-484, hsa-miR-8081, hsa-miR-8065,
hsa-miR-378c, hsa-miR-4728-5p, hsa-miR-4281, hsa-miR-520f-5p, hsa-miR-374a-3p, hsa-miR-4779, hsa-miR-6862-5p, hsa-miR-655-5p, hsa-miR-299-3p, hsa-miR-4736, hsa-miR-4524a-5p, hsa-miR-4673, hsa-miR-6738-5p, hsa-miR-4256, hsa-miR-5680, hsa-miR-181b-5p, hsa-miR-30b-3p, hsa-miR-4457, hsa-miR-424-5p, hsa-miR-8084, hsa-miR-668-3p, hsa-miR-20a-3p, hsa-miR-6778-5p, hsa-miR-4497, hsa-miR-514a-5p,
hsa-miR-5787, hsa-miR-202-3p, hsa-miR-184, hsa-miR-4638-3p, hsa-miR-548z, hsa-miR-3907, hsa-miR-4757-5p, hsa-miR-6780a-5p, hsa-miR-4311, hsa-miR-4307, hsa-miR-6891-5p, hsa-miR-4492, hsa-miR-1306-3p, hsa-miR-331-5p, hsa-miR-6881-3p, hsa-miR-21-5p, hsa-miR-135a-5p, hsa-miR-197-3p, hsa-miR-5088-5p, hsa-miR-3152-3p, hsa-miR-6848-3p, hsa-miR-762, hsa-miR-6505-3p, hsa-miR-373-5p, hsa-miR-4422,
hsa-miR-4773, hsa-miR-134-5p, hsa-miR-5002-3p, hsa-miR-155-5p, hsa-miR-4495, hsa-miR-6866-3p, hsa-miR-3133, hsa-miR-625-3p, hsa-miR-6836-5p, hsa-miR-3187-3p, hsa-miR-5699-5p, hsa-miR-5589-3p, hsa-miR-6880-3p, hsa-miR-4514, hsa-miR-1909-3p, hsa-miR-4418, hsa-miR-545-5p, hsa-miR-4739, hsa-miR-4768-5p, hsa-miR-6764-3p, hsa-miR-802, hsa-miR-511-5p, hsa-miR-30c-1-3p, hsa-miR-548x-3p, hsa-miR-3120-3p,
hsa-miR-30e-3p, hsa-miR-133b, hsa-miR-548d-3p, hsa-miR-4303, hsa-miR-4482-3p, hsa-miR-6728-5p, hsa-miR-6727-3p, hsa-miR-33b-3p, hsa-miR-331-3p, hsa-miR-4716-5p, hsa-miR-6864-3p, hsa-miR-766-3p, hsa-miR-186-5p, hsa-miR-4748, hsa-miR-579-3p, hsa-miR-363-5p, hsa-miR-4696, hsa-miR-361-5p, hsa-miR-5703, hsa-miR-4447, hsa-miR-3145-5p, hsa-miR-4665-5p, hsa-miR-3665, hsa-miR-106b-5p, hsa-miR-4449,
hsa-miR-514b-5p, hsa-miR-9500, hsa-miR-429, hsa-miR-141-3p, hsa-miR-379-3p, hsa-miR-6856-5p, hsa-miR-6759-5p, hsa-miR-512-3p, hsa-miR-495-5p, hsa-miR-3163, hsa-miR-6870-5p, hsa-miR-454-3p, hsa-miR-3179, hsa-miR-4680-5p, hsa-miR-6788-5p, hsa-miR-6771-3p, hsa-miR-584-3p, hsa-miR-4746-5p, hsa-miR-4707-5p, hsa-miR-92a-3p, hsa-miR-124-3p, hsa-miR-6836-3p, hsa-miR-526a-5p, hsa-miR-520f-3p, hsa-miR-636,
hsa-miR-3606-5p, hsa-miR-520d-3p, hsa-miR-4279, hsa-miR-4757-3p, hsa-miR-4510, hsa-miR-192-5p, hsa-miR-6829-3p, hsa-miR-483-3p, hsa-miR-6826-5p, hsa-miR-6847-5p, hsa-miR-6793-5p, hsa-miR-509-3-5p, hsa-miR-219a-5p, hsa-miR-4664-5p, hsa-miR-548m, hsa-miR-6730-5p, hsa-miR-6822-5p, hsa-miR-4797-5p, hsa-miR-548q, hsa-miR-8068, hsa-miR-4766-5p, hsa-miR-6745, hsa-miR-144-3p, hsa-miR-3646, hsa-miR-1199-5p,
hsa-miR-382-5p, hsa-miR-6766-5p, hsa-miR-374b-3p, hsa-miR-3921, hsa-miR-4668-3p, hsa-miR-4300, hsa-miR-153-3p, hsa-miR-875-3p, hsa-miR-1914-3p, hsa-miR-670-3p, hsa-miR-138-1-3p, hsa-miR-665, hsa-miR-340-5p, hsa-miR-8064, hsa-miR-4726-5p, hsa-miR-6793-3p, hsa-miR-7-5p, hsa-miR-548f-5p, hsa-miR-26a-2-3p, hsa-miR-6894-5p, hsa-miR-181a-2-3p, hsa-miR-374a-5p, hsa-miR-23b-5p, hsa-miR-450a-1-3p, hsa-miR-369-3p,
hsa-miR-764, hsa-miR-4433a-5p, hsa-miR-1207-5p, hsa-miR-1287-3p, hsa-miR-16-5p, hsa-miR-1252-3p, hsa-miR-4755-3p, hsa-miR-520a-5p, hsa-miR-451b, hsa-miR-1273h-5p, hsa-miR-4531, hsa-miR-7106-5p, hsa-miR-6768-5p, hsa-miR-548x-5p, hsa-miR-6081, hsa-miR-3621, hsa-miR-7156-5p, hsa-miR-200b-3p, hsa-miR-519a-5p, hsa-miR-4695-5p, hsa-miR-637, hsa-miR-6068, hsa-miR-586, hsa-miR-372-3p, hsa-miR-548bb-3p,
hsa-miR-7977, hsa-miR-6871-3p, hsa-miR-4295, hsa-miR-6750-5p, hsa-miR-548v, hsa-miR-542-5p, hsa-miR-5193, hsa-miR-4455, hsa-miR-10b-5p, hsa-miR-3662, hsa-miR-873-5p, hsa-miR-92a-2-5p, hsa-miR-143-3p, hsa-miR-4722-5p, hsa-miR-106a-5p, hsa-miR-221-3p, hsa-miR-33a-5p, hsa-miR-6502-5p, hsa-miR-5006-5p, hsa-miR-6750-3p, hsa-miR-455-5p, hsa-miR-663a, hsa-miR-98-5p, hsa-miR-4802-5p, hsa-miR-4526,
hsa-miR-302f, hsa-miR-6506-5p, hsa-miR-891a-3p, hsa-miR-2115-5p, hsa-miR-5694, hsa-miR-193b-5p, hsa-miR-99b-5p, hsa-miR-519c-5p, hsa-miR-378f, hsa-miR-3613-3p, hsa-miR-205-3p, hsa-miR-301b-3p, hsa-miR-4684-3p, hsa-miR-3149, hsa-miR-6856-3p, hsa-miR-6855-5p, hsa-miR-1303, hsa-miR-4284, hsa-let-7g-5p, hsa-miR-383-3p, hsa-miR-744-5p, hsa-miR-651-3p, hsa-miR-3130-3p, hsa-miR-190b-5p, hsa-miR-6873-3p,
hsa-miR-646, hsa-miR-6849-3p, hsa-miR-625-5p, hsa-miR-128-3p, hsa-miR-5089-5p, hsa-miR-1237-3p, hsa-miR-520c-5p, hsa-miR-3173-3p, hsa-miR-4511, hsa-miR-6852-3p, hsa-miR-6870-3p, hsa-miR-656-5p, hsa-miR-1301-5p, hsa-miR-4796-3p, hsa-miR-129-5p, hsa-miR-1224-3p, hsa-miR-675-5p, hsa-miR-4768-3p, hsa-miR-567, hsa-miR-1182, hsa-miR-133a-3p, hsa-miR-6133, hsa-miR-6883-5p, hsa-miR-520d-5p, hsa-miR-5681a,
hsa-miR-34a-5p, hsa-miR-514b-3p, hsa-miR-24-3p, hsa-miR-6127, hsa-miR-503-5p, hsa-miR-222-3p, hsa-miR-624-3p, hsa-miR-4277, hsa-miR-1288-3p, hsa-miR-302e, hsa-miR-5580-5p, hsa-miR-4725-5p, hsa-miR-196b-5p, hsa-miR-139-3p, hsa-miR-4524b-3p, hsa-miR-6845-3p, hsa-miR-5586-5p, hsa-miR-522-5p, hsa-miR-3692-5p, hsa-miR-132-3p, hsa-miR-6827-5p, hsa-miR-373-3p, hsa-miR-148b-5p, hsa-miR-6797-5p, hsa-miR-493-3p,
hsa-miR-873-3p, hsa-miR-363-3p, hsa-miR-4438, hsa-miR-4458, hsa-miR-6719-3p, hsa-miR-6811-5p, hsa-let-7c-5p, hsa-miR-1293, hsa-miR-409-3p, hsa-miR-6735-3p, hsa-miR-516b-5p, hsa-miR-4666a-5p, hsa-miR-4273, hsa-miR-129-1-3p, hsa-miR-516b-3p, hsa-miR-4516, hsa-miR-1205, hsa-miR-1827, hsa-miR-1226-3p, hsa-miR-548am-3p, hsa-miR-6729-5p, hsa-miR-766-5p, hsa-miR-5010-3p, hsa-miR-4762-3p, hsa-miR-4793-3p,
hsa-miR-3663-5p, hsa-miR-132-5p, hsa-miR-6805-5p, hsa-miR-664b-3p, hsa-miR-6780a-3p, hsa-miR-520e-3p, hsa-miR-3150b-3p, hsa-miR-518e-5p, hsa-miR-7843-3p, hsa-miR-33b-5p, hsa-miR-375-3p, hsa-miR-6089, hsa-miR-26a-1-3p, hsa-miR-6730-3p, hsa-miR-302c-3p, hsa-miR-4756-3p, hsa-miR-632, hsa-miR-185-3p, hsa-miR-208a-5p, hsa-miR-548az-5p, hsa-miR-6758-5p, hsa-miR-520c-3p, hsa-miR-522-3p, hsa-miR-527, hsa-miR-3919,
hsa-miR-92b-3p, hsa-miR-30a-3p, hsa-miR-1260b, hsa-miR-217-5p, hsa-miR-7159-3p, hsa-miR-4772-3p, hsa-miR-346, hsa-miR-32-5p, hsa-miR-1252-5p, hsa-miR-130b-3p, hsa-miR-570-3p, hsa-miR-3912-5p, hsa-miR-760, hsa-miR-135b-5p, hsa-miR-200a-3p, hsa-miR-6512-3p, hsa-miR-4299, hsa-miR-137-3p, hsa-miR-6859-5p, hsa-miR-6783-5p, hsa-miR-188-3p, hsa-miR-1825, hsa-miR-4491, hsa-miR-6751-3p, hsa-miR-1184,
hsa-miR-4657, hsa-miR-6132, hsa-miR-1253, hsa-miR-519a-3p, hsa-miR-548ah-5p, hsa-miR-301b-5p, hsa-miR-644a, hsa-miR-770-5p, hsa-miR-548t-5p, hsa-miR-3064-3p, hsa-miR-296-3p, hsa-miR-183-5p, hsa-miR-3200-3p, hsa-miR-8085, hsa-miR-6511a-5p, hsa-miR-421, hsa-miR-411-5p, hsa-miR-5189-3p, hsa-miR-6778-3p, hsa-miR-6821-3p, hsa-miR-6832-3p, hsa-miR-520h, hsa-miR-5186, hsa-miR-32-3p, hsa-miR-3925-5p,
hsa-miR-378a-3p, hsa-miR-7515, hsa-miR-325, hsa-miR-6822-3p, hsa-miR-4641, hsa-miR-3670, hsa-miR-580-3p, hsa-miR-4709-5p, hsa-miR-19a-3p, hsa-miR-6756-5p, hsa-miR-101-3p, hsa-miR-4253, hsa-miR-5698, hsa-miR-3121-3p, hsa-miR-4456, hsa-miR-493-5p, hsa-miR-4252, hsa-miR-27a-3p, hsa-miR-630, hsa-miR-7111-3p, hsa-miR-1287-5p, hsa-miR-6803-3p, hsa-miR-515-5p, hsa-miR-548aj-5p, hsa-miR-2355-3p,
hsa-miR-3192-5p, hsa-miR-377-5p, hsa-miR-3198, hsa-miR-877-3p, hsa-miR-200a-5p

microRNA set: negative regulation of protein kinase activity (GO:0006469)
